# thyroid hormone metabolic process

Organism: Macaca mulatta
Source: Gene Ontology annotations
Aspect: biological process
Evidence codes: IBA biological aspect of ancestor; IEA electronic annotation

The chemical reactions and pathways involving any of the compounds secreted by the thyroid gland, largely thyroxine and triiodothyronine.

Genes annotated directly (5):
- SULT1B1 (sulfotransferase family 1B member 1): involved in, IEA
- CRYM (crystallin mu): involved in, IBA
- DIO1 (iodothyronine deiodinase 1): involved in, IBA
- SULT2A1 (sulfotransferase family 2A member 1): involved in, IEA
- IYD (iodotyrosine deiodinase): involved in, IBA; IEA

Further genes annotated to more specific terms (9):
- CPQ (carboxypeptidase Q)
- CTSB (cathepsin B)
- CTSK (cathepsin K)
- DUOX1 (dual oxidase 1)
- DUOX2 (dual oxidase 2)
- SLC26A7 (solute carrier family 26 member 7)
- SLC5A5 (solute carrier family 5 member 5)
- TG (thyroglobulin)
- TPO (thyroid peroxidase)

Identifier: GO:0042403
Synonyms: thyroid hormone metabolism
Parent terms: is a modified amino acid metabolic process; is a phenol-containing compound metabolic process; is a hormone metabolic process
Child terms with annotated genes: thyroid hormone generation (9); thyroid hormone catabolic process (1)
